# GOBP_SKELETAL_MUSCLE_FIBER_DIFFERENTIATION

Organism: Homo sapiens
Source: MSigDB 2026.2.Hs, GO biological process

skeletal muscle fiber differentiation

Members (5):
SIX4, TBX1, KLHL40, RBM24, CYP26B1

Exact source: GO:0098528
